# SKMES1

Organism: Homo sapiens
Source: Harmonizome dataset CCLE Cell Line Gene Mutation Profiles
Set type: cell line
Association: gene-cell line associations by mutation of gene in cell line
Measurement: gene mutation by hybrid capture sequencing

Genes (73):
- NEK11 (NIMA related kinase 11)
- TP63 (tumor protein p63)
- PTPRU (protein tyrosine phosphatase receptor type U)
- ERBB4 (erb-b2 receptor tyrosine kinase 4)
- EDNRB (endothelin receptor type B)
- RPS6KA2 (ribosomal protein S6 kinase A2)
- CLTCL1 (clathrin heavy chain like 1)
- DICER1 (dicer 1, ribonuclease III)
- EP300 (EP300 lysine acetyltransferase)
- PIK3C2G (phosphatidylinositol-4-phosphate 3-kinase catalytic subunit type 2 gamma)
- TGFB2 (transforming growth factor beta 2)
- ILK (integrin linked kinase)
- ITGA5 (integrin subunit alpha 5)
- GLI3 (GLI family zinc finger 3)
- LATS1 (large tumor suppressor kinase 1)
- FBN2 (fibrillin 2)
- SP140 (SP140 nuclear body protein)
- UNC13C (unc-13 homolog C)
- NR1H2 (nuclear receptor subfamily 1 group H member 2)
- EPHA5 (EPH receptor A5)
- GUCY2C (guanylate cyclase 2C)
- TTN (titin)
- GTSE1 (G2 and S-phase expressed 1)
- OMG (oligodendrocyte myelin glycoprotein)
- EIF2AK4 (eukaryotic translation initiation factor 2 alpha kinase 4)
- RGS22 (regulator of G protein signaling 22)
- ADAM28 (ADAM metallopeptidase domain 28)
- LRP2 (LDL receptor related protein 2)
- PIK3C3 (phosphatidylinositol 3-kinase catalytic subunit type 3)
- VEGFC (vascular endothelial growth factor C)
- FANCF (FA complementation group F)
- ITGB1 (integrin subunit beta 1)
- TOP2B (DNA topoisomerase II beta)
- CEP43 (centrosomal protein 43)
- FRK (fyn related Src family tyrosine kinase)
- ITIH6 (inter-alpha-trypsin inhibitor heavy chain family member 6)
- NLRP10 (NLR family pyrin domain containing 10)
- CCNA2 (cyclin A2)
- PKN3 (protein kinase N3)
- ROBO2 (roundabout guidance receptor 2)
- MAML3 (mastermind like transcriptional coactivator 3)
- TTBK2 (tau tubulin kinase 2)
- TG (thyroglobulin)
- AFF1 (ALF transcription elongation factor 1)
- GUCY1A2 (guanylate cyclase 1 soluble subunit alpha 2)
- TRPS1 (transcriptional repressor GATA binding 1)
- STK31 (serine/threonine kinase 31)
- CNTN6 (contactin 6)
- ROBO1 (roundabout guidance receptor 1)
- PDK4 (pyruvate dehydrogenase kinase 4)
- SORL1 (sortilin related receptor 1)
- LRP1B (LDL receptor related protein 1B)
- MAP3K1 (mitogen-activated protein kinase kinase kinase 1)
- NEK3 (NIMA related kinase 3)
- UNC79 (unc-79 subunit of NALCN channel complex)
- HIF1A (hypoxia inducible factor 1 subunit alpha)
- CPNE5 (copine 5)
- CSMD3 (CUB and Sushi multiple domains 3)
- TEC (tec protein tyrosine kinase)
- TRIM33 (tripartite motif containing 33)
- PAX3 (paired box 3)
- ACACB (acetyl-CoA carboxylase beta)
- FN1 (fibronectin 1)
- AKAP12 (A-kinase anchoring protein 12)
- NCAM1 (neural cell adhesion molecule 1)
- MAP3K9 (mitogen-activated protein kinase kinase kinase 9)
- CHD1 (chromodomain helicase DNA binding protein 1)
- PRKDC (protein kinase, DNA-activated, catalytic subunit)
- ROCK1 (Rho associated coiled-coil containing protein kinase 1)
- DLC1 (DLC1 Rho GTPase activating protein)
- TP53 (tumor protein p53)
- RECQL4 (RecQ like helicase 4)
- ITPR2 (inositol 1,4,5-trisphosphate receptor type 2)
